GO term: phosphatidylinositol-5-phosphate phosphatase activity
Species: Drosophila melanogaster
Database: Gene Ontology annotations
Description: Catalysis of the reaction: a 1,2-diacyl-sn-glycero-3-phospho-(1D-myo-inositol-5-phosphate) + H2O = a 1,2-diacyl-sn-glycero-3-phospho-(1D-myo-inositol) + phosphate.
Identifier: GO:0102091
Synonyms: phosphatidylinositol-5-phosphate 5-phosphatase activity
Parent terms: is a phosphatidylinositol phosphate 5-phosphatase activity; is a phosphatidylinositol monophosphate phosphatase activity
Aspect: molecular function
Evidence codes: IBA biological aspect of ancestor; IEA electronic annotation; ISS sequence or structural similarity

Genes annotated directly (1):
- PTPMT1 (Protein tyrosine phosphatase, mitochondrial 1): enables, ISS; IBA; IEA
